GO term: hypoglossal nucleus development
Species: Sus scrofa
Database: Gene Ontology annotations
Description: The process whose specific outcome is the progression of the hypoglossal nucleus over time, from its formation to the mature structure.
Identifier: GO:0021743
Parent terms: is a neural nucleus development; part of medulla oblongata development
Aspect: biological process
Evidence codes: IEA electronic annotation

Genes annotated directly (1):
- ATF2 (activating transcription factor 2): involved in, IEA
